cellular response to interleukin-7
Bos taurus, Gene Ontology annotations

Any process that results in a change in state or activity of a cell (in terms of movement, secretion, enzyme production, gene expression, etc.) as a result of an interleukin-7 stimulus.

Identifier: GO:0098761
Synonyms: cellular response to IL-7
Parent terms: is a cellular response to cytokine stimulus; is a response to interleukin-7
Child terms with annotated genes: interleukin-7-mediated signaling pathway (4)
Aspect: biological process
Evidence codes: IEA electronic annotation

Genes annotated directly (1):
- JAK1 (Janus kinase 1): involved in, IEA

Further genes annotated to more specific terms (4):
IL2RG, IL7, IL7R, JAK3
